Organism: Homo sapiens
Source: LncTarD

Positively regulated targets (1):
- IL1R1 (interleukin 1 receptor type 1): Airway inflammation, ceRNA(miR-3607-5p), inflammatory response(+);NF-kB signaling pathway(+); PMID 31864925

Regulator (lncRNA or gene): lncRNAuc001.dgp.1
